DNA-directed RNA polymerase complex
Canis lupus familiaris, Gene Ontology annotations

A protein complex that possesses DNA-directed RNA polymerase activity.

Identifier: GO:0000428
Parent terms: is a RNA polymerase complex
Child terms with annotated genes: RNA polymerase III complex (20); RNA polymerase I complex (13); mitochondrial DNA-directed RNA polymerase complex (1); nuclear DNA-directed RNA polymerase complex (75)
Aspect: cellular component
Evidence codes: IEA electronic annotation

Genes annotated directly (2):
- POLR3B (RNA polymerase III subunit B): part of, IEA
- POLR3C (RNA polymerase III subunit C): part of, IEA

Further genes annotated to more specific terms (92):
- PEX2 (peroxisomal biogenesis factor 2)
- POLR1A (RNA polymerase I subunit A)
- TAF5 (TATA-box binding protein associated factor 5)
- TAF1 (TATA-box binding protein associated factor 1)
- POLR2H (RNA polymerase II, I and III subunit H)
- A0A8I3PI41
- TAF6 (TATA-box binding protein associated factor 6)
- POLR3A (RNA polymerase III subunit A)
- GTF2H4 (general transcription factor IIH subunit 4)
- POLR2L (RNA polymerase II, I and III subunit L)
- A0A8I3PF49
- TAF8 (TATA-box binding protein associated factor 8)
- CDK7 (cyclin dependent kinase 7)
- A0A8I3PFZ0
- TAF7 (TATA-box binding protein associated factor 7)
- GTF2A2 (general transcription factor IIA subunit 2)
- POLR2G (RNA polymerase II subunit G)
- POLR2I (RNA polymerase II subunit I)
- A0A8I3NBW8
- SKIC8 (SKI8 subunit of superkiller complex)
- A0A8I3RRI1
- TAF12 (TATA-box binding protein associated factor 12)
- MICALL1 (MICAL like 1)
- POLR3GL (RNA polymerase III subunit GL)
- MNAT1 (MNAT1 component of CDK activating kinase)
- PRIM2 (DNA primase subunit 2)
- A0A8I3PV02
- GTF2A1 (general transcription factor IIA subunit 1)
- POLR3K (RNA polymerase III subunit K)
- A0A8I3PK34
- MYZAP (myocardial zonula adherens protein)
- POLR1C (RNA polymerase I and III subunit C)
- POLA1 (DNA polymerase alpha 1, catalytic subunit)
- A0A8I3S6K2
- POLR2C (RNA polymerase II subunit C)
- TAF7L (TATA-box binding protein associated factor 7 like)
- A0A8I3MSU0
- TAF9 (TATA-box binding protein associated factor 9)
- POLR3D (RNA polymerase III subunit D)
- LEO1 (LEO1 homolog, Paf1/RNA polymerase II complex component)
- POLR2E (RNA polymerase II, I and III subunit E)
- TAF6L (TATA-box binding protein associated factor 6 like)
- KAT2A (lysine acetyltransferase 2A)
- TAF4B (TATA-box binding protein associated factor 4b)
- POLR1G (RNA polymerase I subunit G)
- PRIM1 (DNA primase subunit 1)
- TWNK (twinkle mtDNA helicase)
- TAF11 (TATA-box binding protein associated factor 11)
- A0A8I3MQ35
- GTF2E2 (general transcription factor IIE subunit 2)
- A0A8I3Q7Q0
- CTR9 (CTR9 homolog, Paf1/RNA polymerase II complex component)
- LOC478089 (general transcription factor IIH subunit 2)
- POLR3F (RNA polymerase III subunit F)
- POLR3H (RNA polymerase III subunit H)
- GTF2H3 (general transcription factor IIH subunit 3)
- POLA2 (DNA polymerase alpha 2, accessory subunit)
- POLR3E (RNA polymerase III subunit E)
- PAF1 (PAF1 homolog, Paf1/RNA polymerase II complex component)
- CCNH (cyclin H)
- POLR1B (RNA polymerase I subunit B)
- ERCC3 (ERCC excision repair 3, TFIIH core complex helicase subunit)
- POLR2J (RNA polymerase II subunit J)
- TBP (TATA-box binding protein)
- GTF2A1L (general transcription factor IIA subunit 1 like)
- CRCP (CGRP receptor component)
- CDC73 (cell division cycle 73)
- GTF2F2 (general transcription factor IIF subunit 2)
- TAF3 (TATA-box binding protein associated factor 3)
- GTF2F1 (general transcription factor IIF subunit 1)
- POLRMT (RNA polymerase mitochondrial)
- TAF9B (TATA-box binding protein associated factor 9b)
- A0A8I3RZF2
- TAF2 (TATA-box binding protein associated factor 2)
- SUPT3H (SPT3 homolog, SAGA and STAGA complex component)
- TAF10 (TATA-box binding protein associated factor 10)
- GTF2E1 (general transcription factor IIE subunit 1)
- A0A8I3PNV4
- A0A8I3S587
- POLR2A (RNA polymerase II subunit A)
- A0A8I3RQG3
- POLR1H (RNA polymerase I subunit H)
- POLR1F (RNA polymerase I subunit F)
- LOC119872826 (DNA-directed RNA polymerases I, II, and III subunit RPABC4-like)
- A0A8I3N4M9
- GTF2H1 (general transcription factor IIH subunit 1)
- TAF4 (TATA-box binding protein associated factor 4)
- GTF2H5 (general transcription factor IIH subunit 5)
- RTF1 (RTF1 homolog, Paf1/RNA polymerase II complex component)
- A0A8I3S9Z7
- GTF2B (general transcription factor IIB)
- POLR3G (RNA polymerase III subunit G)
